# ZNF652 (zinc finger protein 652)

Organism: Homo sapiens
Source: ChEA3 tissue library, brain
Content: genes co-expressed with the factor in samples of this tissue

Co-expressed genes (300):
KLHL12, RP4-742C19.12, LRRC74A, SPCS2P3, UBR1, MRPL45P1, TPR, RPN2, COX6B1P3, TAS1R3, HMGN2P7, CDK5RAP2, ZNF99, SPCS2, RP4-800G7.1, CIAPIN1, FBXO45, RPL30P3, MRPS23, RP11-51C14.1, PLSCR2, NFRKB, FNDC7, APPBP2, TIPIN,
BHLHA9, WDR64, RP11-329A14.1, USP21, FGF17, RPS4XP15, PTPN22, AC007790.4, DMRTA2, PCDHB9, FAM228B, AC093106.6, RP11-34P13.15, MSANTD3-TMEFF1, LDHC, COX5BP3, GPX6, ANKRD44, LLNLR-285B5.1, MTIF3, CNTN6, RPS3AP29, AC027612.4, DAAM1, RP11-287D1.3,
UBAP1, CTD-2651B20.2, EID3, PSMA6P2, STRADB, XKR5, NIPAL1, AP1S3, SLC5A4, GSDMA, CFAP221, ZNF721, LRRFIP2, ACER1, RP11-153M7.3, ATOSB, PPP4R3B, FGF13, RP11-619A10.1, PTPRVP, PARP15, PRSS55, C4BPB, HMGXB4, FAM157A,
AL049794.1, WDR81, HBZP1, RP11-201O14.2, CENPL, TBX19, RASGRP4, STRC, RP11-586D19.1, RP11-809N15.3, IL2RA, H4C15, ZNF665, WNT5B, MTATP8P1, CHST5, SPN, CFAP97D1, NDST3, SIDT1, MISFA, FCN1, AC005154.7, RP11-109N23.5, RAB17,
MRPS17P1, ZNF223, GSG1, CTRC, AOPEP, RP11-849H4.2, LEKR1, MYL10, RP11-366M4.15, GCNT3, IP6K2, OTX2, HMGB1P20, TRAPPC3L, IRX4, IL21R, CFAP107, CCT4P2, TJP3, TMC2, CEP89, NDE1P2, CHEK2P2, CTC-539A10.7, RPSAP14,
CA5A, HMBOX1, CA6, BAZ2B, NFAM1, HTN1, TRIM73, NECTIN4, RP11-551L14.4, UNC79, DYRK1A, KLK10, KRT42P, GCM1, RP11-606M12.1, GLIPR1L2, CEACAM8, GPATCH2, SPATA6L, HAVCR2, IKZF3, KIF6, TNRC6B, ARL17A, RP11-124L9.1,
BNIP3P37, C6orf132, PMS2P9, TMEM212, ZNF774, INHBE, FTO, RP11-478C6.6, ZNF460, QSER1, NUGGC, ZNF517, GYG2P1, C5AR2, LRRC58, ZNF438, MAS1, PTPN7, SAG, ZC2HC1A, CLEC17A, KIAA1958, TRMT10B, VGLL4, FOXJ2,
CD180, RNASE10, CYP3A5, HTR1D, ADGRF1, MARCKSL1P2, CELA3B, SHISA9, ZNF233, PRDM14, PRR23C, AC004076.7, KCTD9P1, GHR, ZG16, ZNF713, MYLK3, CLN5, RP1-217P22.2, ATP8B3, RNF223, GALR1, ATAD5, CPM, RALGAPA1,
ZNF486, ZNF707, ARPIN, CBX5, MCOLN2, GSTO2, OLA1P2, FABP2, ZNF552, ZNF397, VNN3P, FBXL7, SLC25A16, ANKRD12, FANCD2, SOCS2, C10orf88, WDPCP, KLRD1, RASEF, NHLRC2, C17orf75, CLEC4C, ANKS4B, DELEC1,
ITGB8, ZBTB10, MBTD1, ZNF624, XKR9, TSPYL5, RGS22, AC010287.1, ZNF425, SBNO1, MROH7-TTC4, RP11-383G6.4, TMPRSS12, ZNF462, RP13-198D9.4, GDF5-AS1, ZNF562, NUP58, HSPE1, ZC3H6, RP11-96L14.7, HK2, SLC36A2, PYGO1, KLRK1,
MORN3, CABP4, RP11-386I23.1, FEZF1, MACROD2, SH2D3A, CD22, C10orf95, HS6ST2, RP11-108O10.8, ASPA, ASB3, GCNT2, AGO3, CTD-3088G3.8, SLC30A2, ZFHX4, TIGD1, AC109486.1, ZBTB37, CDKL1, MRPL42, ZNF736, KCNV1, FANCD2P2,
TNFSF15, TENM4, KYNU, ZEB2, TMEM106B, NOS1, TOR1AIP2, E2F6, SPA17, SLC22A11, CTCFL, TMEM154, TULP4, XRCC3, ZBTB20, ZNF329, CFLAR, MICB, EPHA1, ZDHHC15, ZNF507, ELMOD2, ANKLE1, ABHD12B, H2BC12L
